# lipoprotein lipase activity (GO:0004465)

Organism: Mus musculus
Source: miEAA, GO Annotations indirect mature

microRNAs (26):
- mmu-miR-329-3p
- mmu-miR-467b-5p
- mmu-miR-362-3p
- mmu-miR-181c-5p
- mmu-miR-1894-5p
- mmu-miR-3110-5p
- mmu-miR-207
- mmu-miR-712-5p
- mmu-miR-466q
- mmu-miR-294-3p
- mmu-miR-1938
- mmu-miR-302a-3p
- mmu-miR-302d-3p
- mmu-miR-546
- mmu-miR-181a-5p
- mmu-miR-181d-5p
- mmu-miR-5125
- mmu-miR-343
- mmu-miR-105
- mmu-miR-302b-3p
- mmu-miR-295-3p
- mmu-miR-29a-3p
- mmu-miR-291a-3p
- mmu-miR-129-5p
- mmu-miR-181b-5p
- mmu-miR-1896
